Organism: Homo sapiens
Source: Enrichr library GeDiPNet 2023
Set type: genes associated with a disease
Resource: http://gedipnet.bicnirrh.res.in/

Genes (11):
BAZ1B, CLIP2, DLG4, ELN, FKBP6, GTF2I, GTF2IRD1, LIMK1, MLXIPL, RFC2, TBL2

Gene set: Williams Syndrome
